Organism: Mus musculus
Source: RegNetwork

Targets (3):
- Ccnd1 (cyclin D1)
- Rela (Rela proto-oncogene, NFKB subunit)
- Snw1 (SNW domain containing 1)

Regulator: Snip1 (Smad nuclear interacting protein 1)
